# Dsc E3 ubiquitin ligase complex

Organism: Schizosaccharomyces pombe
Source: Gene Ontology annotations
Aspect: cellular component
Evidence codes: IBA biological aspect of ancestor; IDA direct assay; IEA electronic annotation; IPI physical interaction

An E3 ubiquitin ligase complex localized to the ER and Golgi membrane. In fission yeast comprises Dsc1, 2, 3 and 4. Involved in the processes of fission yeast sre1 (human SREBP) transcriptional activator proteolytic cleavage, the multivesicular body (MVB) pathway, and a post-endoplasmic reticulum pathway for protein catabolism.

Genes annotated directly (6):
- dsc1 (ubiquitin-protein ligase E3): part of, IDA PMID:21504829; IPI PMID:23760507; IPI with dsc2 PMID:28202541; IBA
- dsc2 (Dsc E3 ligase complex subunit Dsc2): part of, IDA PMID:21504829; IPI PMID:23760507; IPI with dsc3 PMID:28202541
- dsc3 (protein dsc3): part of, IDA PMID:21504829; IPI PMID:23760507; IPI with dsc2 PMID:28202541; IEA; 1 more
- dsc4 (DSC E3 ubiquitin ligase complex subunit Dsc4): part of, IDA PMID:21504829; IPI PMID:23760507; IPI with dsc2 PMID:28202541; IEA; 1 more
- dsc5 (UBA/UAS domain-containing protein): part of, IPI PMID:23760507; IPI with dsc2 PMID:28202541
- san1 (RING finger protein): part of, IBA

Identifier: GO:0044695
Parent terms: is a ubiquitin ligase complex; is a membrane protein complex; part of organelle membrane
